Organism: Homo sapiens
Source: Enrichr library DisGeNET
Set type: genes associated with a disease
Resource: https://www.disgenet.org

Genes (85):
- AGMO (alkylglycerol monooxygenase)
- AQP1 (aquaporin 1 (Colton blood group))
- ARHGEF2 (Rho/Rac guanine nucleotide exchange factor 2)
- ARMH1 (armadillo like helical domain containing 1)
- CLEC4D (C-type lectin domain family 4 member D)
- CPQ (carboxypeptidase Q)
- CRP (C-reactive protein)
- CSF2 (colony stimulating factor 2)
- CXCL10 (C-X-C motif chemokine ligand 10)
- CXCL13 (C-X-C motif chemokine ligand 13)
- CXCL8 (C-X-C motif chemokine ligand 8)
- CXCL9 (C-X-C motif chemokine ligand 9)
- CYP51A1 (cytochrome P450 family 51 subfamily A member 1)
- DDX56 (DEAD-box helicase 56)
- DICER1 (dicer 1, ribonuclease III)
- DLL1 (delta like canonical Notch ligand 1)
- DPP4 (dipeptidyl peptidase 4)
- EBNA1BP2 (EBNA1 binding protein 2)
- FAM120B (family with sequence similarity 120 member B)
- FCN2 (ficolin 2)
- FH (fumarate hydratase)
- FOXP3 (forkhead box P3)
- FUT1 (fucosyltransferase 1 (H blood group))
- GABPA (GA binding protein transcription factor subunit alpha)
- HLA-DQA1 (major histocompatibility complex, class II, DQ alpha 1)
- HLA-DRB1 (major histocompatibility complex, class II, DR beta 1)
- HLA-G (major histocompatibility complex, class I, G)
- HMOX1 (heme oxygenase 1)
- HSP90AA1 (heat shock protein 90 alpha family class A member 1)
- HSPA1A (heat shock protein family A (Hsp70) member 1A)
- HSPA1B (heat shock protein family A (Hsp70) member 1B)
- HSPA2 (heat shock protein family A (Hsp70) member 2)
- HSPA4 (heat shock protein family A (Hsp70) member 4)
- IFNG (interferon gamma)
- IFNGR1 (interferon gamma receptor 1)
- IL10 (interleukin 10)
- IL10RA (interleukin 10 receptor subunit alpha)
- IL12RB1 (interleukin 12 receptor subunit beta 1)
- IL15 (interleukin 15)
- IL17A (interleukin 17A)
- IL1B (interleukin 1 beta)
- IL2 (interleukin 2)
- IL23A (interleukin 23 subunit alpha)
- IL2RA (interleukin 2 receptor subunit alpha)
- IL2RB (interleukin 2 receptor subunit beta)
- IL33 (interleukin 33)
- IL4 (interleukin 4)
- IL4R (interleukin 4 receptor)
- IL6 (interleukin 6)
- IL9 (interleukin 9)
- IRF5 (interferon regulatory factor 5)
- ISG20 (interferon stimulated exonuclease gene 20)
- ITGB2 (integrin subunit beta 2)
- LANCL1 (LanC like glutathione S-transferase 1)
- LMLN (leishmanolysin like peptidase)
- LPL (lipoprotein lipase)
- LTBR (lymphotoxin beta receptor)
- MAPK1 (mitogen-activated protein kinase 1)
- MBL2 (mannose binding lectin 2)
- MIR122 (microRNA 122)
- MON2 (MON2 regulator of endosome-to-Golgi trafficking)
- MPL (MPL proto-oncogene, thrombopoietin receptor)
- MT-CO2 (mitochondrially encoded cytochrome c oxidase II)
- MYD88 (MYD88 innate immune signal transduction adaptor)
- NFE2L2 (NFE2 like bZIP transcription factor 2)
- NOS2 (nitric oxide synthase 2)
- NOTCH3 (notch receptor 3)
- ODC1 (ornithine decarboxylase 1)
- POP1 (POP1 ribonuclease P/MRP subunit)
- PPARA (peroxisome proliferator activated receptor alpha)
- PRRT2 (proline rich transmembrane protein 2)
- PSMD7 (proteasome 26S subunit, non-ATPase 7)
- PYDC5 (pyrin domain containing 5)
- RABEPK (Rab9 effector protein with kelch motifs)
- RNASE2 (ribonuclease A family member 2)
- RPSA (ribosomal protein SA)
- SLC11A1 (solute carrier family 11 member 1)
- SPAG1 (sperm associated antigen 1)
- ST2 (suppression of tumorigenicity 2)
- TBP (TATA-box binding protein)
- TGFB1 (transforming growth factor beta 1)
- TLR4 (toll like receptor 4)
- TLR9 (toll like receptor 9)
- TNF (tumor necrosis factor)
- TP63 (tumor protein p63)

Set: Leishmaniasis, Visceral
